Organism: Mus musculus
Source: Gene Ontology annotations
Aspect: biological process
Evidence codes: IDA direct assay; IEA electronic annotation; ISO sequence orthology; ISS sequence or structural similarity

Genes annotated directly (7):
- Cdk4 (cyclin dependent kinase 4): acts upstream of or within, IDA PMID:8543804
- Grip1 (glutamate receptor interacting protein 1): involved in, ISO
- Map4k1 (mitogen-activated protein kinase kinase kinase kinase 1): involved in, IEA; ISO
- Pld2 (phospholipase D2): involved in, ISO
- Adam15 (ADAM metallopeptidase domain 15): involved in, ISO
- Sphk2 (sphingosine kinase 2): involved in, ISS; IEA; ISO
- Prkd1 (protein kinase D1): involved in, ISO; IEA

Genes annotated directly: involved in, IEA (7):
- Btg2 (BTG anti-proliferation factor 2)
- Cyba (cytochrome b-245, alpha polypeptide)
- Fbp1 (fructose bisphosphatase 1)
- Fos (Fos proto-oncogene, AP-1 transcription factor subunit)
- Inhbb (inhibin beta-B)
- Pck1 (phosphoenolpyruvate carboxykinase 1, cytosolic)
- Rplp0 (ribosomal protein lateral stalk subunit P0)

GO term: cellular response to phorbol 13-acetate 12-myristate
Any process that results in a change in state or activity of a cell (in terms of movement, secretion, enzyme production, gene expression, etc.) as a result of a phorbol 13-acetate 12-myristate stimulus.
Identifier: GO:1904628
Synonyms: cellular response to phorbol 12-tetradecanoate 13-acetate; cellular response to response to PMA; cellular response to tetradecanoylphorbol acetate; cellular response to TPA
Parent terms: is a cellular response to lipid; is a cellular response to alcohol; is a cellular response to ketone; is a response to phorbol 13-acetate 12-myristate
